Gene set: sterol biosynthetic process (GO:0016126)
Species: Saccharomyces cerevisiae
Database: YeastEnrichr library GO Biological Process 2018
Set type: genes annotated to a Gene Ontology biological process

Genes (30):
CYB5 ERG1 ERG10 ERG11 ERG12 ERG13 ERG2 ERG20 ERG24 ERG25 ERG26 ERG27 ERG28 ERG29 ERG3 ERG4 ERG5 ERG6 ERG7 ERG8 ERG9 HMG1 HMG2 MCR1 MVD1
NCP1 NSG1 NSG2 PDR16 PDR17
